MDAMB436 BREAST
Homo sapiens, Enrichr library Cancer Cell Line Encyclopedia

Set type: genes highly expressed in a cancer cell line relative to other lines
Resource: https://portals.broadinstitute.org/ccle/home

Genes (94):
- DELEC1
- VPS28 (VPS28 subunit of ESCRT-I)
- ABCC9 (ATP binding cassette subfamily C member 9)
- PLIN4 (perilipin 4)
- UPB1 (beta-ureidopropionase 1)
- DCLK2 (doublecortin like kinase 2)
- CDR1 (cerebellar degeneration related 1)
- TLX3 (T cell leukemia homeobox 3)
- ATG7 (autophagy related 7)
- BHMT2 (betaine--homocysteine S-methyltransferase 2)
- MAGEA10 (MAGE family member A10)
- PCGF1 (polycomb group ring finger 1)
- LINC00460 (long independently transcribed non-coding RNA 460)
- FXR2 (FMR1 autosomal homolog 2)
- SBSN (suprabasin)
- HSD11B1 (hydroxysteroid 11-beta dehydrogenase 1)
- EPS15L1 (epidermal growth factor receptor pathway substrate 15 like 1)
- RSPO3 (R-spondin 3)
- NKX2-5 (NK2 homeobox 5)
- SLC35E1 (solute carrier family 35 member E1)
- AQP9 (aquaporin 9)
- WRAP53 (WD repeat containing antisense to TP53)
- KCNQ3 (potassium voltage-gated channel subfamily Q member 3)
- RAD23A (RAD23 nucleotide excision repair protein A)
- HORMAD1 (HORMA domain containing 1)
- DDX55 (DEAD-box helicase 55)
- GDF5 (growth differentiation factor 5)
- CSF3 (colony stimulating factor 3)
- GPR3 (G protein-coupled receptor 3)
- PRPF3 (pre-mRNA processing factor 3)
- BRAT1 (BRCA1 associated ATM activator 1)
- LOC100506834
- GFUS (GDP-L-fucose synthase)
- USP5 (ubiquitin specific peptidase 5)
- CH25H (cholesterol 25-hydroxylase)
- IPPK (inositol-pentakisphosphate 2-kinase)
- ROR2 (ROR family WNT receptor 2)
- FBXL13 (F-box and leucine rich repeat protein 13)
- LOC100507009
- TNFAIP6 (TNF alpha induced protein 6)
- MAEL (maelstrom spermatogenic transposon silencer)
- ZC3H3 (zinc finger CCCH-type containing 3)
- SOD2 (superoxide dismutase 2)
- MKRN2 (makorin ring finger protein 2)
- CCN4 (cellular communication network factor 4)
- PFDN2 (prefoldin subunit 2)
- C1QTNF4 (C1q and TNF related 4)
- ZNF438 (zinc finger protein 438)
- TIMP4 (TIMP metallopeptidase inhibitor 4)
- ZNF503-AS1 (ZNF503 antisense RNA 1)
- HRK (harakiri, BCL2 interacting protein)
- ARC (activity regulated cytoskeleton associated protein)
- AP5Z1 (adaptor related protein complex 5 subunit zeta 1)
- NGEF (neuronal guanine nucleotide exchange factor)
- LOC100506059
- PNLIPRP3 (pancreatic lipase related protein 3)
- TCF15 (transcription factor 15)
- IRAK2 (interleukin 1 receptor associated kinase 2)
- FDCSP (follicular dendritic cell secreted protein)
- UBL4A (ubiquitin like 4A)
- OXNAD1 (oxidoreductase NAD binding domain containing 1)
- BDKRB2 (bradykinin receptor B2)
- PTGDS (prostaglandin D2 synthase)
- CDK20 (cyclin dependent kinase 20)
- CTC1 (CST telomere replication complex component 1)
- PCDHGB5 (protocadherin gamma subfamily B, 5)
- LOC100505668
- CHM (CHM Rab escort protein)
- DTWD1 (DTW motif tRNA-uridine aminocarboxypropyltransferase 1)
- TRMT1L (tRNA methyltransferase 1L)
- CCL7 (C-C motif chemokine ligand 7)
- KRT75 (keratin 75)
- IGFN1 (immunoglobulin like and fibronectin type III domain containing 1)
- PRG4 (proteoglycan 4)
- S1PR3 (sphingosine-1-phosphate receptor 3)
- MOGAT2 (monoacylglycerol O-acyltransferase 2)
- LOC100287765
- LOC152586
- ADCY1 (adenylate cyclase 1)
- C1R (complement C1r)
- MAGEA4 (MAGE family member A4)
- LOC100292680
- CXCL3 (C-X-C motif chemokine ligand 3)
- LOC283050
- NDUFS3 (NADH:ubiquinone oxidoreductase core subunit S3)
- RENBP (renin binding protein)
- PI3 (peptidase inhibitor 3)
- STK32C (serine/threonine kinase 32C)
- C6orf58 (chromosome 6 open reading frame 58)
- DPT (dermatopontin)
- TIGD5 (tigger transposable element derived 5)
- FAM32A (family with sequence similarity 32 member A)
- ZFP41 (ZFP41 zinc finger protein)
- CYP26B1 (cytochrome P450 family 26 subfamily B member 1)
